TASP1
Homo sapiens, Harmonizome dataset Pathway Commons Protein-Protein Interactions

taspase, threonine aspartase, 1. This gene encodes an endopeptidase that cleaves specific substrates following aspartate residues. The encoded protein undergoes posttranslational autoproteolytic processing to generate alpha and beta subunits, which reassemble into the active alpha2-beta2 heterotetramer. It is required to cleave MLL, a protein required for the maintenance of HOX gene expression, and TFIIA, a basal transcription factor. Alternatively spliced transcript variants have been described, but their biological validity has not been determined. [provided by RefSeq, Jul 2008] (NCBI Entrez Gene Database, 55617)

Link: http://www.ncbi.nlm.nih.gov/gene/55617
Set type: interacting protein
Association: protein-protein associations from low-throughput or high-throughput protein-protein interaction data
Measurement: association by data aggregation

Genes (4):
- APP (amyloid beta precursor protein)
- GTF2A1 (general transcription factor IIA subunit 1)
- HNF4A (hepatocyte nuclear factor 4 alpha)
- KMT2A (lysine methyltransferase 2A)
